Organism: Danio rerio
Source: FishEnrichr library KEGG 2019
Set type: genes taking part in a curated pathway

Genes (61):
- cad (carbamoyl-phosphate synthetase 2, aspartate transcarbamylase, and dihydroorotase)
- cant1a (calcium activated nucleotidase 1a)
- cant1b (calcium activated nucleotidase 1b)
- cdaa (cytidine deaminase a)
- cdab (cytidine deaminase b)
- cmpk1 (cytidine/uridine monophosphate kinase 1)
- cmpk2 (cytidine/uridine monophosphate kinase 2)
- ctps1a (CTP synthase 1a)
- dck (deoxycytidine kinase)
- dctd (dCMP deaminase)
- dctpp1 (dCTP pyrophosphatase 1)
- dhodh (dihydroorotate dehydrogenase)
- dpydb (dihydropyrimidine dehydrogenase b)
- dpys (dihydropyrimidinase)
- dtymk (deoxythymidylate kinase (thymidylate kinase))
- dut (deoxyuridine triphosphatase)
- enpp1 (ectonucleotide pyrophosphatase/phosphodiesterase 1)
- entpd1 (ectonucleoside triphosphate diphosphohydrolase 1)
- entpd3 (ectonucleoside triphosphate diphosphohydrolase 3)
- entpd4 (ectonucleoside triphosphate diphosphohydrolase 4)
- entpd5a (ectonucleoside triphosphate diphosphohydrolase 5a)
- entpd6 (ectonucleoside triphosphate diphosphohydrolase 6)
- entpd8 (ectonucleoside triphosphate diphosphohydrolase 8)
- nme2a (NME/NM23 nucleoside diphosphate kinase 2a)
- nme2b.1 (NME/NM23 nucleoside diphosphate kinase 2b, tandem duplicate 1)
- nme2b.2 (NME/NM23 nucleoside diphosphate kinase 2b, tandem duplicate 2)
- nme3 (NME/NM23 nucleoside diphosphate kinase 3)
- nme4 (NME/NM23 nucleoside diphosphate kinase 4)
- nme6 (NME/NM23 nucleoside diphosphate kinase 6)
- nme7 (NME/NM23 family member 7)
- nt5c1aa (5'-nucleotidase, cytosolic IAa)
- nt5c1ab (5'-nucleotidase, cytosolic IAb)
- nt5c1ba (5'-nucleotidase, cytosolic IB a)
- nt5c1bb (5'-nucleotidase, cytosolic IB b)
- nt5c2a (5'-nucleotidase, cytosolic IIa)
- nt5c2b (5'-nucleotidase, cytosolic IIb)
- nt5c3a (5'-nucleotidase, cytosolic IIIA)
- nt5e (5'-nucleotidase, ecto (CD73))
- nudt2 (nudix (nucleoside diphosphate linked moiety X)-type motif 2)
- pnp5a (purine nucleoside phosphorylase 5a)
- pnp6 (purine nucleoside phosphorylase 6)
- rrm1 (ribonucleotide reductase M1 polypeptide)
- rrm2 (ribonucleotide reductase M2 polypeptide)
- rrm2b (ribonucleotide reductase M2 b)
- si:ch211-199m3.4
- si:ch211-243j20.2 (si:ch211-243j20.2)
- tk1 (thymidine kinase 1, soluble)
- tk2 (thymidine kinase 2)
- tymp (thymidine phosphorylase)
- tyms (thymidylate synthetase)
- uck1 (uridine-cytidine kinase 1)
- uck2a (uridine-cytidine kinase 2a)
- uck2b (uridine-cytidine kinase 2b)
- uckl1b (uridine-cytidine kinase 1-like 1b)
- umps (uridine monophosphate synthetase)
- upb1 (ureidopropionase, beta)
- upp1 (uridine phosphorylase 1)
- upp2 (uridine phosphorylase 2)
- uprt (uracil phosphoribosyltransferase (FUR1) homolog (S. cerevisiae))
- zgc:110540 (zgc:110540)
- zgc:136858 (zgc:136858)

Gene set: Pyrimidine metabolism
